Ldb1 (LIM domain binding 1) (part 3 of 3)
Mus musculus, TFLink, small- and large-scale evidence

Targets, continued:
Pus7, Pus7l, Pusl1, Pvalb, Pwp2, Pwwp2a, Pwwp2b, Pwwp3a, Pxn, Pycr1, Pycr2, Pycr3, Pygb, Pygl, Pygm, Pygo1, Pygo2, Pym1, Pyroxd1, Pyroxd2, Pyurf, Qars1, Qki, Qng1, Qrich1,
Qsox1, Qtman, Qtrt2, R3hcc1, R3hdm2, R3hdm4, Rab10, Rab11a, Rab11fip1, Rab11fip2, Rab11fip4, Rab12, Rab13, Rab14, Rab15, Rab17, Rab18, Rab1b, Rab20, Rab21, Rab23, Rab26, Rab28, Rab29, Rab30,
Rab32, Rab33b, Rab34, Rab35, Rab36, Rab39a, Rab3a, Rab3c, Rab3d, Rab3gap2, Rab3il1, Rab42, Rab43, Rab44, Rab4b, Rab5b, Rab5if, Rab6a, Rab8a, Rabep2, Rabepk, Rabgap1, Rabgap1l, Rabgef1, Rabggta,
Rabggtb, Rabif, Rabl3, Rabl6, Rac1, Rac3, Racgap1, Rack1, Rad1, Rad18, Rad23a, Rad51ap1, Rad51b, Rad51c, Rad52, Rad54b, Rad9b, Radil, Raf1, Rai1, Rai14, Ralb, Ralgapa1, Ralgapa2, Ralgds,
Ralgps1, Ralgps2, Raly, Ramac, Ramacl, Ran, Ranbp1, Ranbp10, Ranbp17, Ranbp3, Ranbp9, Rangrf, Rap1gap, Rap1gds1, Rap2a, Rapgef1, Rapgef3, Rapgef5, Rapgef6, Rapgefl1, Raph1, Rara, Rarb, Rarg, Rarres2,
Rars2, Rasa1, Rasa2, Rasa3, Rasa4, Rasal1, Rasal2, Rasgef1b, Rasgef1c, Rasgrf2, Rasgrp2, Rasgrp3, Rasl12, Rasl2-9, Rassf1, Rassf2, Rassf5, Rassf6, Rb1, Rb1cc1, Rbak, Rbbp4, Rbbp6, Rbfa, Rbfox2,
Rbfox3, Rbl1, Rbm12b2, Rbm14, Rbm15, Rbm15b, Rbm17, Rbm18, Rbm19, Rbm20, Rbm22, Rbm25, Rbm26, Rbm28, Rbm33, Rbm34, Rbm39, Rbm43, Rbm47, Rbm48, Rbm4b, Rbm5, Rbm6, Rbm7, Rbms1,
Rbms2, Rbp1, Rbp2, Rbp7, Rbpms, Rbpms2, Rbsn, Rbx1, Rc3h1, Rc3h2, Rcan1, Rcan3, Rcbtb1, Rcbtb2, Rcc1, Rcc1l, Rcc2, Rccd1, Rchy1, Rcl1, Rcn1, Rcn2, Rcn3, Rcor1, Rcor3,
Rcsd1, Rd3l, Rdh1, Rdh10, Rdh11, Rdh14, Rdh16f1, Rdh5, Rdm1, Rdx, Rec114, Reck, Recql5, Relb, Relch, Rell1, Rell2, Reln, Relt, Rem2, Repin1, Reps1, Rere, Rerg, Resf1,
Resp18, Rest, Retreg1, Retsat, Rev3l, Rexo1, Rexo4, Rexo5, Rfc2, Rfc5, Rffl, Rftn2, Rfwd3, Rfx1, Rfx2, Rfx3, Rfx4, Rfx5, Rfx7, Rfxank, Rgcc, Rgl1, Rgl2, Rgma, Rgmb,
Rgp1, Rgs11, Rgs12, Rgs14, Rgs18, Rgs19, Rgs2, Rgs20, Rgs22, Rgs3, Rgs6, Rgs7, Rgs9, Rgsl1, Rhbdd2, Rhbdd3, Rhbdf2, Rhbdl2, Rhd, Rhebl1, Rhno1, Rho, Rhob, Rhobtb1, Rhobtb2,
Rhobtb3, Rhoc, Rhod, Rhof, Rhog, Rhoh, Rhot1, Rhot2, Rhpn2, Ribc1, Ric3, Ric8a, Ric8b, Rictor, Rida, Rif1, Rilpl1, Rimbp2, Rims2, Rims4, Rin1, Rin2, Rin3, Ring1, Riok2,
Riox1, Riox2, Ripk2, Ripor1, Ripor2, Ripor3, Ripply1, Ripply2, Rit1, Rita1, Rlf, Rmc1, Rmdn3, Rmi1, Rmi2, Rmnd1, Rmnd5a, Rnase6, Rnaseh2a, Rnaseh2b, Rnaseh2c, Rnasek, Rnasel, Rnd3, Rnf10,
Rnf103, Rnf113a2, Rnf114, Rnf123, Rnf126, Rnf14, Rnf144b, Rnf145, Rnf149, Rnf152, Rnf166, Rnf167, Rnf170, Rnf19b, Rnf2, Rnf20, Rnf212, Rnf215, Rnf216, Rnf220, Rnf227, Rnf24, Rnf25, Rnf26, Rnf31,
Rnf38, Rnf4, Rnf41, Rnf43, Rnf44, Rnf5, Rnf7l, Rnft1, Rnmt, Rnpc3, Rnpep, Rnpepl1, Rnps1, Ro60, Robo1, Robo2, Robo3, Rock1, Rock2, Rogdi, Rom1, Ropn1l, Rorc, Rpa1, Rpa3,
Rpain, Rpap1, Rpap2, Rpf1, Rpf2, Rpgrip1, Rph3a, Rph3al, Rpia, Rpl10a, Rpl11, Rpl12, Rpl13, Rpl13a, Rpl14, Rpl17, Rpl18, Rpl19, Rpl21, Rpl22, Rpl23, Rpl23a, Rpl26, Rpl27, Rpl27a,
Rpl28, Rpl29, Rpl3, Rpl30, Rpl31, Rpl35, Rpl35a, Rpl36, Rpl36a, Rpl38, Rpl39, Rpl3l, Rpl4, Rpl41, Rpl5, Rpl6, Rpl7, Rpl7a, Rpl7l1, Rpl8, Rpl9, Rplp0, Rplp1, Rplp2, Rpn2,
Rpp21, Rpp25, Rpp38, Rprd1b, Rprd2, Rps10, Rps11, Rps12, Rps13, Rps14, Rps15a, Rps17, Rps18, Rps19, Rps2, Rps20, Rps24, Rps25, Rps26, Rps27, Rps27a, Rps27l, Rps29, Rps3, Rps4x,
Rps5, Rps6, Rps6ka1, Rps6ka2, Rps6ka4, Rps6ka5, Rps6kb1, Rps6kb2, Rps6kc1, Rps7, Rps8, Rps9, Rpsa, Rptor, Rpusd2, Rpusd3, Rrad, Rraga, Rras2, Rreb1, Rrp12, Rrp1b, Rrp7a, Rrp8, Rrp9,
Rrs1, Rsad1, Rsad2, Rsbn1, Rsf1, Rskr, Rsl1, Rsl1d1, Rsph1, Rsph9, Rspry1, Rsrc1, Rsrc2, Rsrp1, Rsu1, Rtbdn, Rtcb, Rtel1, Rtkn, Rtl9, Rtn2, Rtn4rl2, Rtp2, Rubcn, Rufy1,
Rundc1, Rundc3a, Rundc3b, Runx1, Runx1t1, Runx3, Rusc1, Rusc2, Rusf1, Ruvbl2, Rwdd1, Rwdd2a, Rwdd3, Rwdd4a, Rxfp1, Rxfp3, Rxfp4, Rxra, Rxrb, Rxylt1, Rybp, Ryr3, S100a16, S100a3, S100a5,
S100a6, S100pbp, S1pr1, S1pr2, S1pr4, Sack1a, Sack1c, Sack1d, Sacm1l, Safb, Safb2, Sag, Sall2, Sall4, Samd1, Samd10, Samd4, Samd8, Samd9l, Samhd1, Samm50, Samsn1, Sap30bp, Sar1a, Sar1b,
Sardh, Sars1, Sart3, Sass6, Sav1, Saxo2, Saxo5, Sbds, Sbf1, Sbf2, Sbk3, Sbno1, Scaf11, Scaf8, Scamp2, Scamp3, Scamp4, Scamp5, Scara5, Scarb1, Scarb2, Scarf1, Scd2, Scel, Scfd1,
Scg2, Scg3, Scg5, Scgb1a1, Scgb3a1, Schip1, Sclt1, Scml4, Scn11a, Scn1b, Scn2a, Scn3b, Scn4a, Scn8a, Scn9a, Scnm1, Scnn1a, Sco1, Scp2, Scrib, Scrn1, Scrn2, Scrt1, Sct, Scube2,
Scube3, Scyl3, Sdcbp, Sdccag8, Sde2, Sdf2, Sdf4, Sdhaf4, Sdhc, Sdhd, Sdk2, Sec11a, Sec11c, Sec13, Sec14l1, Sec14l5, Sec16a, Sec22b, Sec22c, Sec23b, Sec23ip, Sec24a, Sec24b, Sec24c, Sec24d,
Sec31a, Sec31b, Sec61a2, Sec62, Sec63, Secisbp2, Secisbp2l, Sectm1b, Sel1l, Selenof, Selenom, Selenon, Selenos, Selenov, Sema3b, Sema3f, Sema3g, Sema4a, Sema4b, Sema4c, Sema4d, Sema5b, Sema6a, Sema6b, Sema6c,
Sema6d, Senp1, Senp2, Senp3, Senp6, Senp7, Septin10, Septin2, Septin3, Septin4, Septin7, Septin8, Septin9, Serbp1, Serhl, Serinc2, Serinc3, Serinc4, Serpina16, Serpina3c, Serpinb9, Serpinc1, Serpinf2, Serping1, Serpini1,
Sertad1, Sertad2, Sertad3, Sesn1, Sesn2, Sesn3, Sestd1, Set, Setbp1, Setd1a, Setd2, Setd3, Setd5, Setd6, Setd7, Setx, Sez6, Sez6l, Sez6l2, Sf1, Sf3a1, Sf3a2, Sf3b1, Sf3b2, Sf3b3,
Sf3b4, Sfi1, Sfmbt2, Sfn, Sfpq, Sfrp2, Sfswap, Sft2d1, Sftpc, Sfxn2, Sfxn4, Sfxn5, Sgca, Sgcb, Sgcd, Sgce, Sgcz, Sgf29, Sgip1, Sgk1, Sgk2, Sgms1, Sgms2, Sgo2, Sgpl1,
Sgpp1, Sgsm1, Sgsm2, Sgsm3, Sh2b1, Sh2b3, Sh3bgr, Sh3bgrl2, Sh3bp1, Sh3bp2, Sh3bp5l, Sh3gl1, Sh3glb1, Sh3glb2, Sh3pxd2a, Sh3rf3, Sh3tc1, Sh3tc2, Sh3yl1, Shank1, Sharpin, Shb, Shbg, Shc1, Shc2,
Shd, She, Shf, Shfl, Shisa4, Shisa7, Shisal1, Shkbp1, Shld1, Shmt1, Shoc2, Shox2, Shpk, Shprh, Shq1, Shroom3, Siah1b, Siah2, Siah3, Sidt2, Sigirr, Sigmar1, Sik2, Sik3, Sipa1,
Sipa1l1, Sipa1l2, Sipa1l3, Siral2, Sirt1, Sirt2, Sirt3, Sirt7, Sit1, Six4, Six6, Ska1, Ska2, Ska3, Skap1, Skap2, Skic2, Skida1, Skil, Skint11, Skp1, Skp2, Sla2, Slain1, Slamf6,
Slbp, Slc10a4-ps, Slc10a7, Slc11a1, Slc11a2, Slc12a2, Slc12a4, Slc12a7, Slc12a9, Slc13a3, Slc13a5, Slc14a1, Slc15a2, Slc15a3, Slc15a4, Slc16a1, Slc16a13, Slc16a4, Slc16a6, Slc17a1, Slc17a5, Slc17a6, Slc17a8, Slc17a9, Slc18a1,
Slc18a2, Slc19a1, Slc19a2, Slc1a2, Slc1a5, Slc20a1, Slc22a12, Slc22a20, Slc22a4, Slc22a5, Slc23a2, Slc24a2, Slc24a5, Slc25a1, Slc25a10, Slc25a11, Slc25a12, Slc25a13, Slc25a14, Slc25a15, Slc25a16, Slc25a17, Slc25a20, Slc25a21, Slc25a23,
Slc25a24, Slc25a25, Slc25a26, Slc25a32, Slc25a34, Slc25a35, Slc25a39, Slc25a4, Slc25a40, Slc25a44, Slc26a10, Slc26a6, Slc27a1, Slc27a2, Slc29a1, Slc2a3, Slc2a5, Slc2a6, Slc2a8, Slc30a1, Slc30a10, Slc30a2, Slc30a3, Slc30a6, Slc30a7,
Slc30a8, Slc30a9, Slc31a1, Slc31a2, Slc33a1, Slc33a2, Slc34a3, Slc35a1, Slc35a3, Slc35a4, Slc35b1, Slc35b2, Slc35b4, Slc35d1, Slc35e1, Slc35e2, Slc35f6, Slc35h1, Slc36a1, Slc37a2, Slc37a3, Slc38a10, Slc38a11, Slc38a12, Slc38a2,
Slc38a8, Slc39a1, Slc39a10, Slc39a13, Slc39a14, Slc39a3, Slc39a4, Slc39a5, Slc39a7, Slc39a8, Slc40a1, Slc41a1, Slc43a1, Slc43a2, Slc44a1, Slc44a3, Slc44a4, Slc44a5, Slc45a3, Slc45a4, Slc46a3, Slc47a1, Slc4a1, Slc4a11, Slc4a2,
Slc4a3, Slc4a4, Slc4a5, Slc4a7, Slc4a8, Slc50a1, Slc5a11, Slc5a3, Slc5a6, Slc5a9, Slc60a2a, Slc60a2c, Slc61a1, Slc66a1, Slc66a2, Slc67a1, Slc68a2, Slc6a1, Slc6a11, Slc6a19, Slc6a2, Slc6a21, Slc6a4, Slc6a8, Slc6a9,
Slc72a1, Slc75a1, Slc7a1, Slc7a10, Slc7a12, Slc7a13, Slc7a14, Slc7a5, Slc7a6, Slc7a7, Slc7a8, Slc8a2, Slc8b1, Slc9a1, Slc9a8, Slc9b2, Slc9d1, Slco1a5, Slco1c1, Slco2a1, Slco3a1, Slco4a1, Slco5a1, Slf1, Slf2,
Slfn14, Slirp, Slk, Slpi, Slu7, Slx1b, Slx4, Slx9, Smad2, Smad3, Smad4, Smad5, Smad6, Smad7, Smarca4, Smarcad1, Smarcal1, Smarcc1, Smarcc2, Smarcd1, Smarcd2, Smarcd3, Smarce1, Smc1a, Smc3,
Smc4, Smchd1, Smdt1, Smg1, Smg5, Smg6, Smg7, Smg8, Smg9, Smim10l1, Smim13, Smim14, Smim17, Smim26, Smim3, Smim30, Smim31, Smim33, Smim5, Smim8, Smn1, Smox, Smpd1, Smpd2, Smpd3,
Smpd4, Smpd5, Smpdl3a, Smtn, Smtnl2, Smurf1, Smurf2, Smyd1, Smyd2, Smyd4, Snai1, Snai2, Snap23, Snap47, Snap91, Snapc1, Snapc2, Snapc4, Snapin, Snca, Snd1, Snhg16, Snip1, Snn, Snrk,
Snrnp200, Snrnp27, Snrnp35, Snrnp40, Snrnp48, Snrnp70, Snrpa, Snrpa1, Snrpb, Snrpb2, Snrpc, Snrpd2, Snrpd3, Snrpf, Sntb2, Sntg1, Snu13, Snw1, Snx1, Snx10, Snx11, Snx13, Snx14, Snx17, Snx18,
Snx21, Snx22, Snx25, Snx27, Snx29, Snx30, Snx32, Snx4, Snx5, Snx7, Snx8, Soat2, Socs1, Socs2, Socs3, Socs6, Sod1, Sohlh1, Son, Sorbs1, Sorbs2, Sord, Sorl1, Sort1, Sos1,
Sowahc, Sowahd, Sox1, Sox12, Sox17, Sox18, Sox6, Sp1, Sp100, Sp2, Sp3, Sp4, Sp5, Sp9, Spaar, Spaca7, Spaca9, Spag4, Spag7, Spag9, Spam1, Spart, Spast, Spata1, Spata13,
Spata18, Spata2, Spata20, Spata24, Spata31e2, Spata33, Spata7, Spatc1, Spats2, Spc24, Spc25, Spcs1, Spcs2, Spdl1, Spdye4b, Specc1, Spef1, Spef1l, Speg, Spg11, Spg7, Sphk1, Sphk2, Spi1, Spice1,
Spin4, Spmap2, Spmip6, Spmip9, Spns1, Spns2, Spock1, Spock3, Spon1, Spon2, Spop, Spopl, Spout1, Spp1, Sppl2a, Sppl2c, Sppl3, Spr, Spred2, Spred3, Sprr1a, Sprr2e, Sprtn, Spry1, Spry2,
Spsb1, Spsb2, Spta1, Sptan1, Sptb, Sptbn1, Sptbn4, Sptlc2, Spty2d1, Sqor, Sqstm1, Sra1, Srarp, Src, Srcap, Srcin1, Srd5a3, Srebf1, Srek1ip1, Srgn, Sri, Srm, Srp14, Srp19, Srp72,
Srpk1, Srpk3, Srpra, Srr, Srrm1, Srrm2, Srrm3, Srrt, Srsf1, Srsf10, Srsf11, Srsf2, Srsf3, Srsf4, Srsf5, Srsf6, Srsf7, Srsf9, Srxn1, Ss18l1, Ssb, Ssbp1, Ssbp3, Ssbp4, Ssh1,
Ssh2, Ssmem1, Sspo, Ssr2, Ssr4, Ssrp1, Sst, Sstr1, Sstr4, Sstr5, Ssu72, St13, St3gal2, St3gal3, St3gal4, St6gal1, St6galnac1, St6galnac2, St6galnac4, St6galnac6, St7, St7l, St8sia3, Stab1, Stab2,
Stag1, Stag2, Stag3, Stam, Stam2, Stambp, Stap1, Stap2, Stard13, Stard3, Stard4, Stard7, Stard9, Stat3, Stat5a, Stat5b, Stau1, Stc2, Steap1, Steap3, Stil, Stimate, Stip1, Stk10, Stk11,
Stk11ip, Stk17b, Stk3, Stk32c, Stk36, Stk39, Stk4, Stk40, Stkld1, Stmn1, Stmn2, Stn1, Stoml2, Ston1, Ston2, Stox2, Stpg1, Stra6, Stra8, Strbp, Strip1, Strn, Strn3, Strn4, Stt3a,
Stub1, Stum, Stx11, Stx16, Stx18, Stx1a, Stx1b, Stx4a, Stx5a, Stx6, Stx8, Stxbp2, Stxbp5l, Styk1, Suco, Suds3, Sufu, Sugct, Sugp2, Sugt1, Sulf1, Sulf2, Sult2b1, Sult5a1, Sumf2,
Sumo1, Sumo2, Sumo3, Sun3, Supt16, Supt20, Supt3, Supt4a, Supt5, Supt7l, Supv3l1, Surf4, Surf6, Susd1, Susd3, Susd5, Suz12, Sv2a, Svep1, Svil, Svip, Svop, Swi5, Swt1, Syce1l,
Syce2, Syf2, Syk, Sympk, Syn1, Syn3, Syna, Syndig1, Syne1, Syne2, Syne3, Syne4, Syngr1, Syngr3, Syngr4, Synj1, Synj2, Synj2bp, Synm, Synpo, Synpo2, Synrg, Syp, Sypl1, Sys1,
Syt12, Syt13, Syt14, Syt3, Syt5, Syt8, Sytl1, Sytl2, Syvn1, Szrd1, Szt2, Taar6, Tab1, Tab3, Tac4, Tacc1, Tacc2, Tacc3, Taco1, Tacr2, Tada3, Taf10, Taf11, Taf12, Taf1a,
Taf1c, Taf1d, Taf4, Taf4b, Taf5, Taf5l, Taf6l, Taf7, Taf7l, Taf8, Tagln, Tagln3, Tal1, Taldo1, Tamm41, Tanc1, Tanc2, Tank, Taok1, Taok2, Taok3, Tap1, Tap2, Tarbp2, Tars1,
Tars2, Tas2r135, Tas2r41, Tasp1, Tatdn1, Tatdn2, Tatdn3, Tax1bp1, Tax1bp3, Tbata, Tbc1d10a, Tbc1d10b, Tbc1d10c, Tbc1d14, Tbc1d15, Tbc1d17, Tbc1d20, Tbc1d22a, Tbc1d23, Tbc1d24, Tbc1d31, Tbc1d7, Tbc1d8, Tbc1d9, Tbc1d9b,
Tbcb, Tbcc, Tbcd, Tbcel, Tbck, Tbk1, Tbkbp1, Tbl1x, Tbl1xr1, Tbp, Tbr1, Tbrg4, Tbx19, Tbx2, Tbx3, Tbx4, Tcaf2, Tcaf3, Tcaim, Tcap, Tcea1, Tceanc2, Tcerg1, Tcf12, Tcf15,
Tcf23, Tcf24, Tcf25, Tcf3, Tcf4, Tcf7l1, Tcf7l2, Tchp, Tcirg1, Tcl1, Tcl1b5, Tcp11, Tcp11l1, Tcp11l2, Tcte2, Tdg, Tdp1, Tdp2, Tdpoz2, Tdrd3, Tdrd7, Tdrd9, Tead2, Tead3, Tec,
Tecpr1, Tecpr2, Tecr, Tectb, Tedc1, Tedc2, Teddm2, Tef, Tefm, Telo2, Ten1, Tenm2, Tenm3, Tent2, Tent4b, Tent5b, Tent5c, Tepsin, Terb2, Terf2, Tesk1, Tesmin, Tex13b, Tex14, Tex2,
Tex22, Tex26, Tex261, Tex30, Tex44, Tfam, Tfap2c, Tfap2e, Tfap4, Tfb1m, Tfb2m, Tfdp2, Tfeb, Tfec, Tff1, Tfg, Tfpi, Tfpi2, Tfr2, Tg, Tgfa, Tgfb1, Tgfb2, Tgfbi, Tgfbr1,
Tgfbr3, Tgfbrap1, Tgif2, Tgm1, Tgm3, Tgm5, Tgm6, Tgs1, Tha1, Thada, Thap12, Thap2, Thap4, Thap7, Thbs3, Thg1l, Thnsl1, Thnsl2, Thoc1, Thoc2, Thra, Thrap3, Thrb, Thsd1, Thsd4,
Thsd7b, Thy1, Thyn1, Tia1, Tial1, Tiam1, Tiam2, Tie1, Tifa, Tigar, Tigd3, Tigd5, Timeless, Timm10b, Timm13, Timm17a, Timm17b, Timm21, Timm44, Timm50, Timm9, Timmdc1, Timp1, Timp2, Tinagl1,
Tinf2, Tiparp, Tiprl, Tjap1, Tjp2, Tk2, Tkfc, Tkt, Tlcd1, Tlcd2, Tlcd3a, Tlcd4, Tle1, Tle3, Tle4, Tle6, Tlk1, Tlk2, Tll1, Tln1, Tlnrd1, Tlr6, Tm6sf2, Tm7sf2, Tm7sf3,
Tm9sf1, Tm9sf4, Tma16, Tmbim1, Tmbim4, Tmbim6, Tmbim7, Tmc6, Tmc8, Tmcc1, Tmcc2, Tmcc3, Tmed1, Tmed2, Tmed3, Tmed4, Tmed5, Tmeff2, Tmem101, Tmem107, Tmem109, Tmem116, Tmem119, Tmem120b, Tmem121b,
Tmem123, Tmem127, Tmem129, Tmem131l, Tmem132a, Tmem132b, Tmem140, Tmem141, Tmem143, Tmem144, Tmem147, Tmem14c, Tmem150b, Tmem151a, Tmem151b, Tmem156, Tmem158, Tmem161a, Tmem161b, Tmem164, Tmem167, Tmem168, Tmem177, Tmem178, Tmem179,
Tmem179b, Tmem18, Tmem183a, Tmem184b, Tmem186, Tmem191, Tmem198, Tmem198b, Tmem200b, Tmem201, Tmem203, Tmem204, Tmem209, Tmem212, Tmem214, Tmem219, Tmem220, Tmem221, Tmem222, Tmem223, Tmem229b, Tmem234, Tmem237, Tmem248, Tmem253,
Tmem255b, Tmem256, Tmem258, Tmem260, Tmem263, Tmem270, Tmem39b, Tmem40, Tmem41b, Tmem42, Tmem44, Tmem54, Tmem59, Tmem60, Tmem63a, Tmem65, Tmem67, Tmem68, Tmem69, Tmem70, Tmem79, Tmem86a, Tmem86b, Tmem87b, Tmem88,
Tmem89, Tmem8b, Tmem9, Tmem94, Tmem97, Tmem9b, Tmf1, Tmie, Tmod2, Tmod4, Tmppe, Tmprss11g, Tmprss13, Tmprss2, Tmsb10, Tmt1a, Tmt1b, Tmtc1, Tmtc2, Tmtc4, Tmub2, Tmx1, Tmx2, Tmx3, Tmx4,
Tnc, Tnfaip1, Tnfaip2, Tnfaip3, Tnfaip8, Tnfrsf11a, Tnfrsf13c, Tnfrsf14, Tnfrsf19, Tnfrsf1a, Tnfrsf25, Tnfrsf9, Tnfsf12, Tnfsf14, Tnfsf9, Tnik, Tnip1, Tnk2, Tnn, Tnni1, Tnnt1, Tnpo1, Tnpo2, Tnpo3, Tnr,
Tnrc18, Tnrc6a, Tns1, Tns3, Tob1, Tob2, Toe1, Togaram1, Tollip, Tom1l2, Tomm20, Tomm40, Tomm40l, Tomm5, Tomm7, Top1mt, Top2a, Top2b, Top3b, Top6bl, Tor1a, Tor1aip2, Tor2a, Tor3a, Tpbg,
Tpd52, Tpd52l1, Tpgs2, Tph1, Tph2, Tpi1, Tpm2, Tpm3, Tpm3-rs7, Tpmt, Tpp2, Tppp, Tpr, Tprg1l, Tprn, Tpsg1, Tpt1, Tpx2, Tra2b, Traf1, Traf3, Traf3ip2, Traf3ip3, Traf5, Traf7,
Traj15, Traj27, Traj28, Traj33, Traj34, Trak2, Tram1, Tram2, Trappc1, Trappc11, Trappc14, Trappc2b, Trappc3, Trappc4, Trappc8, Trappc9, Trav13-1, Trav13-2, Trav14d-3-dv8, Trav17, Trbj2-2, Trbj2-3, Trbj2-4, Trbj2-5, Trbj2-7,
Trbv12-2, Trcg1, Trdj1, Treh, Treml2, Treml4, Trf, Trgv7, Triap1, Trib1, Trib3, Trim10, Trim11, Trim16, Trim17, Trim2, Trim23, Trim24, Trim26, Trim28, Trim32, Trim35, Trim37, Trim41, Trim44,
Trim46, Trim47, Trim56, Trim59, Trim6, Trim63, Trim65, Trim67, Trim7, Trim71, Trip11, Trip12, Trip13, Trip4, Trit1, Trmt1, Trmt10a, Trmt10b, Trmt10c, Trmt13, Trmt2a, Trmt44, Trmt6, Trmu, Trnau1ap,
Troap, Trp53, Trp53bp1, Trp53i11, Trp53i13, Trp53inp1, Trp53inp2, Trp53rkb, Trp73, Trpc7, Trpd52l3, Trpm1, Trpm3, Trpm4, Trpm5, Trpm7, Trpm8, Trpv2, Trpv4, Trrap, Trub1, Trub2, Tsacc, Tsc1, Tsc2,
Tsc22d1, Tsc22d2, Tsen34, Tsen54, Tsfm, Tsg101, Tsga10, Tsga13, Tshr, Tshz2, Tsku, Tsn, Tsnaxip1, Tspan13, Tspan14, Tspan17, Tspan2, Tspan3, Tspan31, Tspan32, Tspan4, Tspan5, Tspan9, Tspo, Tspoap1,
Tsr1, Tsr3, Tssk1b, Tssk5, Tssk6, Tst, Tstd1, Tstd2, Ttbk2, Ttc13, Ttc14, Ttc16, Ttc17, Ttc19, Ttc21a, Ttc22, Ttc23, Ttc23l, Ttc27, Ttc28, Ttc29, Ttc3, Ttc32, Ttc33, Ttc34,
Ttc39a, Ttc39b, Ttc39c, Ttc39d, Ttc41, Ttc7, Ttc8, Ttc9b, Ttc9c, Ttf2, Tti2, Ttk, Ttl, Ttll10, Ttll11, Ttll12, Ttll13, Ttll3, Ttll4, Ttll5, Ttll9, Ttn, Ttpal, Ttyh1, Ttyh3,
Tuba1a, Tuba1b, Tuba3a, Tuba4a, Tubb2b, Tubb4a, Tubb5, Tubgcp3, Tubgcp6, Tufm, Tulp3, Tusc3, Tut4, Tut7, Tvp23b, Twf2, Txlna, Txn2, Txndc11, Txnip, Txnl1, Txnl4b, Tyms, Tyro3, Tyw1,
Tyw3, Tzmp1, U2af1, U2af1l4, U2af2, U2surp, Uaca, Uap1, Uba2, Uba7, Ubac1, Ubald1, Ubald2, Ubap2l, Ubash3b, Ubb, Ubc, Ube2b, Ube2c, Ube2d1, Ube2d2a, Ube2d3, Ube2e2, Ube2e3, Ube2f,
Ube2h, Ube2i, Ube2j2, Ube2l6, Ube2m, Ube2n, Ube2o, Ube2q1, Ube2q2, Ube2r2, Ube2s, Ube2t, Ube2v2, Ube2w, Ube3a, Ube3b, Ube3c, Ube4a, Ube4b, Ubfd1, Ubiad1, Ubl3, Ubl4a, Ubl5, Ublcp1,
Ubn1, Ubn2, Ubox5, Ubp1, Ubqln3, Ubqln4, Ubr1, Ubr2, Ubr4, Ubtd2, Ubxn1, Ubxn10, Ubxn11, Ubxn2a, Ubxn4, Ubxn6, Uchl5, Uck2, Uckl1, Ucn, Ucp2, Uevld, Ufc1, Ufd1, Ufl1,
Ufm1, Ufsp1, Ufsp2, Ugcg, Uggt1, Ugp2, Uhmk1, Uhrf1, Uhrf2, Ulk2, Ulk4, Umodl1, Unc119, Unc13a, Unc13b, Unc13d, Unc45a, Unc50, Unc5a, Unc5cl, Unc79, Unk, Unkl, Uox, Upb1,
Upf1, Upf2, Upf3a, Upk2, Upk3bl, Upp1, Upp2, Uqcc1, Uqcc3, Uqcc4, Uqcc5, Uqcc6, Uqcr10, Uqcr11, Uqcrc1, Uqcrh, Urad, Urah, Urb1, Urb2, Urgcp, Uri1, Urm1, Urod, Uros,
Usb1, Use1, Usf1, Ush1c, Usp1, Usp10, Usp14, Usp15, Usp16, Usp18, Usp19, Usp2, Usp20, Usp21, Usp22, Usp28, Usp29, Usp3, Usp32, Usp34, Usp35, Usp36, Usp4, Usp40, Usp42,
Usp45, Usp48, Usp49, Usp5, Usp54, Usp8, Usp9x, Uspl1, Ust, Utp14a, Utp14b, Utp15, Utp23, Utp25, Utp4, Utp6, Uvssa, Uxs1, Uxt, Vac14, Vamp1, Vamp2, Vamp4, Vamp5, Vamp8,
Vangl1, Vangl2, Vapa, Vapb, Vars1, Vash2, Vasn, Vasp, Vat1, Vav1, Vcf1, Vcpkmt, Vdac1, Vdac2, Vdac3, Vegfc, Vegfd, Vezt, Vgf, Vil1, Vinac1, Vip, Vipas39, Vipr2, Virma,
Vit, Vkorc1, Vma12, Vma22, Vmn1r18, Vmn1r195, Vmn1r198, Vmn1r215, Vmn1r224, Vmn1r72, Vmn1r86, Vmn2r11, Vmn2r19, Vmn2r27, Vmp1, Vnn1, Vopp1, Vpreb1a, Vps13d, Vps16, Vps18, Vps26b, Vps26c, Vps28, Vps29,
Vps33a, Vps35, Vps35l, Vps36, Vps37b, Vps37c, Vps39, Vps41, Vps4a, Vps4b, Vps51, Vps52, Vps53, Vps72, Vps8, Vps9d1, Vrk2, Vrtn, Vsig10l, Vsig2, Vstm2l, Vta1, Vti1b, Vtn, Vwa1,
Vwa5b1, Vwa5b2, Vwa7, Vwa8, Vwc2l, Vwf, Wapl, Wars1, Wars2, Washc1, Washc3, Wbp1, Wbp2, Wbp4, Wdcp, Wdfy2, Wdfy3, Wdpcp, Wdr1, Wdr12, Wdr13, Wdr17, Wdr25, Wdr3, Wdr31,
Wdr36, Wdr37, Wdr41, Wdr43, Wdr45b, Wdr46, Wdr47, Wdr48, Wdr5, Wdr6, Wdr62, Wdr70, Wdr73, Wdr74, Wdr75, Wdr76, Wdr77, Wdr83, Wdr83os, Wdr90, Wdr91, Wdtc1, Wee1, Wfikkn1, Whr1,
Whrn, Wipf1, Wipf2, Wipf3, Wipi2, Wiz, Wls, Wnk1, Wnk2, Wnk4, Wnt10a, Wnt10b, Wnt2b, Wnt3, Wnt5a, Wnt5b, Wnt7b, Wrap53, Wrnip1, Wsb2, Wscd2, Wtap, Wwc1, Wwc2, Wwox,
Xaf1, Xbp1, Xcl1, Xkr6, Xndc1, Xpc, Xpnpep1, Xpnpep3, Xpo1, Xpo4, Xpo6, Xpot, Xrcc3, Xrcc4, Xrcc6, Xrn1, Xrra1, Xtbd1, Xxylt1, Xylt1, Yae1d1, Yap1, Yars1, Ybey, Ybx1,
Ybx2, Yeats4, Yes1, Yif1a, Yif1b, Yipf1, Yipf2, Yipf3, Yjefn3, Yju2, Yme1l1, Yod1, Ypel1, Ypel3, Ypel4, Yrdc, Ythdc1, Ythdf2, Ythdf3, Ywhab, Ywhae, Ywhah, Ywhaz, Zbed3, Zbtb1,
Zbtb11, Zbtb12, Zbtb16, Zbtb17, Zbtb18, Zbtb20, Zbtb21, Zbtb22, Zbtb24, Zbtb25, Zbtb3, Zbtb32, Zbtb34, Zbtb37, Zbtb38, Zbtb4, Zbtb41, Zbtb43, Zbtb44, Zbtb45, Zbtb46, Zbtb48, Zbtb49, Zbtb7a, Zbtb7b,
Zbtb8b, Zbtb8os, Zc2hc1b, Zc3h10, Zc3h11d, Zc3h12a, Zc3h14, Zc3h18, Zc3h3, Zc3h4, Zc3h6, Zc3h7a, Zc3h8, Zc3hav1, Zc3hav1l, Zc3hc1, Zcchc10, Zcchc14, Zcchc17, Zcchc24, Zcchc4, Zcchc8, Zcchc9, Zdhhc1, Zdhhc12,
Zdhhc16, Zdhhc17, Zdhhc18, Zdhhc2, Zdhhc21, Zdhhc24, Zdhhc3, Zdhhc4, Zdhhc6, Zdhhc7, Zeb2, Zer1, Zfand1, Zfand3, Zfand4, Zfand5, Zfas1, Zfc3h1, Zfhx3, Zfhx4, Zfp1, Zfp1006, Zfp106, Zfp108, Zfp11,
Zfp114, Zfp119a, Zfp119b, Zfp13, Zfp148, Zfp160, Zfp169, Zfp202, Zfp207, Zfp212, Zfp219, Zfp229, Zfp235, Zfp236, Zfp24, Zfp266, Zfp276, Zfp28, Zfp281, Zfp286, Zfp287, Zfp3, Zfp316, Zfp317, Zfp319,
Zfp322a, Zfp329, Zfp335, Zfp346, Zfp367, Zfp36l1, Zfp36l2, Zfp37, Zfp384, Zfp397, Zfp40, Zfp408, Zfp41, Zfp422, Zfp423, Zfp426, Zfp428, Zfp444, Zfp451, Zfp455, Zfp46, Zfp462, Zfp493, Zfp51, Zfp512,
Zfp512b, Zfp513, Zfp516, Zfp521, Zfp523, Zfp524, Zfp526, Zfp532, Zfp553, Zfp558, Zfp560, Zfp563, Zfp568, Zfp574, Zfp579, Zfp58, Zfp580, Zfp583, Zfp592, Zfp593, Zfp593os, Zfp595, Zfp599, Zfp60, Zfp607b,
Zfp617, Zfp619, Zfp62, Zfp623, Zfp628, Zfp637, Zfp639, Zfp644, Zfp646, Zfp65, Zfp652, Zfp655, Zfp661, Zfp664, Zfp668, Zfp672, Zfp68, Zfp687, Zfp688, Zfp689, Zfp69, Zfp692, Zfp697, Zfp706, Zfp708,
Zfp710, Zfp712, Zfp715, Zfp719, Zfp738, Zfp74, Zfp740, Zfp748, Zfp760, Zfp764l1, Zfp768, Zfp786, Zfp788, Zfp790, Zfp799, Zfp808, Zfp825, Zfp827, Zfp830, Zfp839, Zfp84, Zfp846, Zfp853, Zfp865, Zfp866,
Zfp868, Zfp91, Zfp932, Zfp936, Zfp94, Zfp942, Zfp943, Zfp945, Zfp949, Zfp950, Zfp953, Zfp954, Zfp956, Zfp960, Zfp961, Zfp963, Zfp974, Zfp975, Zfp976, Zfp998, Zfpl1, Zfpm2, Zfr, Zfr2, Zfyve1,
Zfyve19, Zfyve26, Zfyve27, Zgpat, Zhx1, Zhx3, Zkscan1, Zkscan14, Zkscan4, Zkscan6, Zkscan8, Zmat5, Zmiz1, Zmiz2, Zmym1, Zmym4, Zmym5, Zmym6, Zmynd10, Zmynd11, Zmynd12, Zmynd19, Zmynd8, Znfx1, Znhit3,
Znhit6, Znrd2, Znrf1, Znrf2, Znrf3, Zp3, Zp3r, Zranb2, Zrsr2-ps1, Zscan10, Zscan2, Zscan20, Zscan21, Zscan25, Zscan26, Zswim1, Zswim3, Zswim4, Zswim7, Zw10, Zwilch, Zxdc, Zyg11a, Zyg11b, Zyx,
Zzef1, Zzz3
